# lps

Organism: Homo sapiens
Source: Harmonizome dataset GeneRIF Biological Term Annotations
Set type: biological term
Association: gene-biological term associations from literature-supported statements describing functions of genes
Measurement: association by literature curation

Genes (243):
MAP3K14, CTSB, TWIST2, IL23R, PARP1, PLA2G4A, CHUK, CCL18, TLR2, CDK6, SOD1, UGT1A1, MUC7, F8, FAS, SFTPB, PLA2G7, MAGOHB, F2RL1, IL37, MAPK3, TNF, TGFA, SERPINE1, JUN,
PTGS2, MAPK14, CRH, ELAVL1, SLPI, BAMBI, SIRT1, PSEN1, MKNK1, MAPK1, CXCL10, HSPD1, MYD88, H3-4, TF, TNFAIP3, SYK, MMP1, FGA, TLR1, LBP, MSR1, IL12B, TICAM1, FASLG,
NLRP3, TGM2, AIMP1, S100A9, IL23A, TLR4, MAGOH, IL22, GDF15, JAK2, TCF7L2, HIF1A, CYP27B1, ARHGEF2, CTSL, TRIM24, IRAK4, ITGA4, CCKAR, FCGR3A, CXCL8, CASP4, IL16, PIN1, TLR3,
CFTR, NFE2L2, STAT1, ITGAM, LY86, NCAM1, MMP9, IL6ST, IL1B, TGFB1, APOC1, CSTF2, F3, CXCR4, SP1, NCF1, TAP2, ADAM17, NOS2, HMGB1, IRF7, CD36, MAPK7, PALM3, SFTPA1,
IL15, MIR146A, P2RX7, AGER, CRISPLD2, HRH1, BGLAP, MIR27B, TLR9, ALOX15B, LEP, ASS1, MUC5AC, IL6, F13A1, FLI1, MTOR, IL1RN, S1PR2, MAPK9, TRAF6, SOCS3, IL18, ABCA1, TAP1,
SOCS1, EGFR, TNFSF11, CCKBR, RAP1A, APOA4, RELA, IRAK3, NFKB1, IFNG, DEFA5, RETN, NEWENTRY, PLAU, IL12RB2, CLEC12A, IRF3, CAMP, CCL2, AKT1, P2RY6, PRKCE, GSN, PPARG, IFNA1,
THBS1, VEGFA, PRTN3, CD14, HMOX1, TICAM2, VCAM1, MIR107, IL2RA, ALPI, NQO1, TNFRSF1A, CASP3, DOK3, PI3, CYP2E1, CD180, IRAK1, CXCR6, F2R, FCAMR, ZFP36, LTB4R, AIM2, HAS2,
CFB, MAP3K5, NOD2, ITGA6, BAG3, SELE, MIR122, ADIPOQ, XIAP, THBD, SLC40A1, HDAC2, S100A8, DEFB103B, MIR21, MOK, CASP8, BIRC2, MAF, PBK, MAPK8, RELB, PRAME, CD40, LPAR3,
GRK5, IL10, CRLS1, SMPD1, ENPP2, IFIH1, ITGB1, BMX, SFTPD, EGR1, MAP2K1, ICAM1, LILRA2, HSPA1A, SIGIRR, CCR5, PDCD4, CXCL1, GRK2, GOLGA4, LDLR, USP14, FOXO3, SOCS2, CD55,
IFIT1, RUNX2, NFKB2, ITGB2, LALBA, KNG1, PLA2G5, IKBKB, PLAUR, NR1H3, LY96, ELOC, TNFRSF1B, ACE2, C1QTNF3, MAP2K2, TUT4, IL1A
